Organism: Rattus norvegicus
Source: Gene Ontology annotations
Aspect: biological process
Further genes annotated only to more specific terms: 723
Evidence codes: IDA direct assay; IEA electronic annotation; IMP mutant phenotype; ISO sequence orthology; ISS sequence or structural similarity; TAS traceable author statement

Genes annotated directly (16):
- Dll1 (delta like canonical Notch ligand 1): acts upstream of or within, ISO | involved in, ISS; ISO
- Dsp (desmoplakin): involved in, ISS; IEA; ISO
- Id3 (inhibitor of DNA binding 3): involved in, TAS PMID:15966691; IEA
- Jag1 (jagged canonical Notch ligand 1): acts upstream of or within, ISO | involved in, IDA PMID:7697721; IEA
- Mir448 (microRNA 448): acts upstream of or within, ISO | involved in, IEA
- P2ry12 (purinergic receptor P2Y12): involved in, IMP PMID:15056287
- Pou4f2 (POU class 4 homeobox 2): involved in, ISS; IEA; ISO
- Prmt5 (protein arginine methyltransferase 5): involved in, IMP PMID:21917714
- Rara (retinoic acid receptor, alpha): acts upstream of or within, ISO | involved in, IEA
- Rarg (retinoic acid receptor, gamma): acts upstream of or within, ISO | involved in, IEA
- Shh (sonic hedgehog signaling molecule): acts upstream of or within, ISO | involved in, ISS
- Sinhcaf (SIN3-HDAC complex associated factor): involved in, IEA; ISO
- Tent5c (terminal nucleotidyltransferase 5C): involved in, ISS; IEA; ISO
- Terc (telomerase RNA component): involved in, IMP PMID:16424384
- Tgfb1 (transforming growth factor, beta 1): involved in, IEA; ISO
- Wnt1 (Wnt family member 1): involved in, IEA; ISO

Genes annotated directly: acts upstream of or within, ISO (27):
Casz1, Ctnnb1, Bcl6, Mapk1, Wnt4, Fgfr3, Rbpj, Six2, Hes1, Sox2, Nodal, Notch1, Gli3, Gdf11, Tbx1, Ihh, Itgb1, Nanog, Iapp, Hopx, Fst, Kras, Notch3, Fgf10, Skil,
Elf5, Pou5f1

Genes annotated directly: involved in, IEA (42):
Pramef12, Zfp120l2, Wwtr1, Shoc2, Pramel38l2, Pramel38l1, Pramel36, Pramef8l2, Pramel53, Id1, Zfp950l14, LOC120096510, Pramel38, Pramef8, Oog3l1, Rarb, Pramel53l1, Pramef8l3, Pramef5, LOC134481897, Pramef25, LOC134481896, Nog, Oog1, Pramel36l1,
Ovol3, Pramef17, Oog3, Yap1, LOC120096511, Pramef27, Sostdc1, Pramel6, Pramef20l1, Ovol2, Tgfbr1, Pramel7, LOC120103107, Zfp35, Pramef20, Pramef8l1, LOC100909936

Genes annotated directly: involved in, ISO (5):
Pramex1 Twist1 Anp32b Cit Suz12

GO term: negative regulation of cell differentiation
Any process that stops, prevents, or reduces the frequency, rate or extent of cell differentiation.
Identifier: GO:0045596
Synonyms: down regulation of cell differentiation; down-regulation of cell differentiation; downregulation of cell differentiation
Parent terms: is a regulation of cell differentiation; is a negative regulation of cellular process; is a negative regulation of developmental process
Regulates: negatively regulates cell differentiation
Child terms with annotated genes: negative regulation of cell fate commitment (19); negative regulation of epithelial to mesenchymal transition (58); negative regulation of cell development (319); negative regulation of macrophage derived foam cell differentiation (9); negative regulation of epithelial cell differentiation (60); negative regulation of chondrocyte differentiation (25); negative regulation of fat cell differentiation (71); negative regulation of myeloid cell differentiation (96); negative regulation of myoblast differentiation (32); negative regulation of neuron differentiation (87); negative regulation of osteoblast differentiation (89); maintenance of animal organ identity (5); negative regulation of muscle cell differentiation (76); negative regulation of cell differentiation involved in embryonic placenta development (1); negative regulation of hematopoietic progenitor cell differentiation (13); negative regulation of endodermal cell differentiation (3); negative regulation of myofibroblast differentiation (9); negative regulation of cardiocyte differentiation (12); negative regulation of mesodermal cell differentiation (3); negative regulation of stem cell differentiation (27); negative regulation of skeletal muscle cell differentiation (7); negative regulation of vasculogenesis (2)
